Disease: XFE progeroid syndrome
Species: Rattus norvegicus
Database: Alliance of Genome Resources disease annotations
Description: A progeroid syndrome that is characterized by aged bird-like facies, lack of subcutaneous fat, dwarfism, cachexia and microcephaly and that has material basis in homozygous mutation in the ERCC4 gene on chromosome 16p13.
Identifier: DOID:0060590
Synonyms: XFEPS; XPF-ERCC1 Progeroid Syndrome
Parent terms: is a xeroderma pigmentosum; is a autosomal recessive disease; is a progeroid syndrome; is a Cockayne syndrome
Evidence codes: IEA electronic annotation

Associated genes (3):
- Ercc1 (ERCC excision repair 1, endonuclease non-catalytic subunit): implicated via orthology, IEA based on Ercc1 (Mmu)
- Ercc4 (ERCC excision repair 4, endonuclease catalytic subunit): implicated via orthology, IEA based on ERCC4 (Hsa)
- Ercc4l1 (excision repair cross-complementing rodent repair deficiency, complementation group 4-like 1): implicated via orthology, IEA based on ERCC4 (Hsa)
